TINF2
Homo sapiens, Harmonizome dataset Pathway Commons Protein-Protein Interactions

TERF1 (TRF1)-interacting nuclear factor 2. This gene encodes one of the proteins of the shelterin, or telosome, complex which protects telomeres by allowing the cell to distinguish between telomeres and regions of DNA damage. The protein encoded by this gene is a critical part of shelterin; it interacts with the three DNA-binding proteins of the shelterin complex, and it is important for assembly of the complex. Mutations in this gene cause dyskeratosis congenita (DKC), an inherited bone marrow failure syndrome. [provided by RefSeq, Mar 2010] (NCBI Entrez Gene Database, 26277)

Link: http://www.ncbi.nlm.nih.gov/gene/26277
Set type: interacting protein
Association: protein-protein associations from low-throughput or high-throughput protein-protein interaction data
Measurement: association by data aggregation

Genes (101):
ACD, ACOT7, ACTB, ADA, AFAP1L2, AIPL1, AK1, ANKMY2, ANXA4, ANXA5, ANXA8, APOBEC3F, APPL2, ARHGDIA, ARID3B, BAG3, BIN2, CALD1, CCDC43, CCDC9, CKB, CLK3, CPNE3, CRYGS, CTTN,
DBN1, DCX, DHFR2, DPP3, EEF1D, EIF4B, ENO2, FAM131B, FERMT3, FKBP6, GAPDH, GNMT, HNMT, HOXA3, HSP90AB1, HSPA1B, IPO5, KCTD17, LASP1, LDHA, LGALSL, LTA4H, MAP2K3, MCPH1, MDC1,
NCDN, NOL3, NUDC, NUDCD2, OR2H1, PAGE2, PAK1IP1, PEX5, PFKP, PGM1, PGM2, PHPT1, PKM, POT1, PPP1R10, PPP1R2, PPP6R3, PRKCB, RAD50, REM2, RGS14, RPS6KA3, RPSA, SARS1, SCRN2,
SIAH2, STAG1, STUB1, SULT1C2, TAGLN, TBL1X, TERF1, TERF2, TERF2IP, TNKS, TOMM34, TOP3A, TRIM15, TRIM16, TRIP10, TUBB, TUBB4B, TXNDC17, UBC, UCHL1, VIPR1, XRCC5, XRCC6, YWHAG, ZFP36L1,
ZNF790
